Organism: Homo sapiens
Source: Rat Genome Database Pathway Ontology annotations
Evidence codes: IEA electronic annotation

Genes annotated directly: IEA from KEGG (55):
APC, APC2, AXIN1, AXIN2, BMP2, BMP4, CTNNB1, DVL1, DVL2, DVL3, FZD1, FZD10, FZD2, FZD3, FZD4, FZD5, FZD6, FZD7, FZD8, FZD9, GLI1, GLI2, GLI3, GSK3B, HHIP,
LEF1, PTCH1, PTCH2, SHH, SMO, STK36, SUFU, TCF7, TCF7L1, TCF7L2, TP53, WNT1, WNT10A, WNT10B, WNT11, WNT16, WNT2, WNT2B, WNT3, WNT3A, WNT4, WNT5A, WNT5B, WNT6, WNT7A,
WNT7B, WNT8A, WNT8B, WNT9A, WNT9B

Pathway: basal cell carcinoma pathway
Basal cell carcinoma is the most common form of skin cancer that is mostly sporadic. Hedgehog signaling pathway via sonic hedgehog appears to be constitutively active. Mutations in Tp53 are also frequent.
Identifier: PW:0001020
Parent terms: is a skin cancer pathway
